Organism: Homo sapiens
Source: Harmonizome dataset HMDB Metabolites of Enzymes
Set type: metabolite
Association: protein-metabolite associations by manual literature curation
Measurement: association by literature curation

Genes (34):
MOGAT2, LIPG, CD36, LIPA, CPT1B, DGAT1, PNLIPRP2, PNPLA3, MOGAT1, MTTP, APOB, PLB1, SLC27A1, MGLL, LIPF, APOA4, LPL, CETP, PNPLA4, CPT1A, CES1, DGAT2, PNLIPRP1, LIPC, PNLIP,
APOA5, CPT2, LIPE, APOC3, MOGAT3, APOA1, APOE, CEL, P4HB

Gene set: TG(18:3(6Z,9Z,12Z)/o-18:0/18:4(6Z,9Z,12Z,15Z))
Link: http://www.hmdb.ca/metabolites/HMDB53259
